Organism: Rattus norvegicus
Source: miEAA, miRWalk GO mature

microRNAs (1):
rno-miR-27a-3p

microRNA set: GO0019216 regulation of lipid metabolic process
